GO term: GPI anchor metabolic process
Species: Xenopus tropicalis
Database: Gene Ontology annotations
Description: The chemical reactions and pathways involving glycosylphosphatidylinositol anchors, molecular mechanisms for attaching membrane proteins to the lipid bilayer of cell membranes. Structurally they consist of a molecule of phosphatidylinositol to which is linked, via the C-6 hydroxyl of the inositol, a carbohydrate chain. This chain is in turn linked to the protein through an ethanolamine phosphate group, the amino group of which is in amide linkage with the C-terminal carboxyl of the protein chain, the phosphate group being esterified to the C-6 hydroxyl of the terminal mannose of the core carbohydrate chain.
Identifier: GO:0006505
Synonyms: glycosylphosphatidylinositol metabolic process; glycosylphosphatidylinositol metabolism; GPI anchor metabolism
Parent terms: is a glycerophospholipid metabolic process; is a glycolipid metabolic process
Child terms with annotated genes: GPI anchor biosynthetic process (28)
Aspect: biological process
Evidence codes: IEA electronic annotation; ISS sequence or structural similarity

Genes annotated directly (4):
- pigx (phosphatidylinositol glycan anchor biosynthesis class X): acts upstream of or within, IEA
- pigw (phosphatidylinositol glycan anchor biosynthesis class W): acts upstream of or within, IEA
- pgap3 (post-GPI attachment to proteins 3): acts upstream of or within, ISS; IEA
- pigm (phosphatidylinositol glycan anchor biosynthesis class M): acts upstream of or within, IEA

Further genes annotated to more specific terms (24):
- arv1 (ARV1 homolog, fatty acid homeostasis modulator)
- dpm1 (dolichyl-phosphate mannosyltransferase polypeptide 1, catalytic subunit)
- mppe1 (metallophosphoesterase 1)
- pgap1 (post-GPI attachment to proteins 1)
- pgap2 (post-GPI attachment to proteins 2)
- pgap4 (post-GPI attachment to proteins GalNAc transferase 4)
- piga (phosphatidylinositol glycan anchor biosynthesis class A)
- pigb (phosphatidylinositol glycan anchor biosynthesis class B)
- pigc (phosphatidylinositol glycan anchor biosynthesis class C)
- pigf (phosphatidylinositol glycan anchor biosynthesis class F)
- pigg (phosphatidylinositol glycan anchor biosynthesis class G)
- pigh (phosphatidylinositol glycan anchor biosynthesis class H)
- pigk (phosphatidylinositol glycan anchor biosynthesis class K)
- pigl (phosphatidylinositol glycan anchor biosynthesis class L)
- pign (phosphatidylinositol glycan anchor biosynthesis class N)
- pigo (phosphatidylinositol glycan anchor biosynthesis class O)
- pigp (phosphatidylinositol glycan anchor biosynthesis class P)
- pigq (phosphatidylinositol glycan anchor biosynthesis class Q)
- pigs (phosphatidylinositol glycan anchor biosynthesis class S)
- pigu (phosphatidylinositol glycan anchor biosynthesis class U)
- pigv (phosphatidylinositol glycan anchor biosynthesis class V)
- pigy (phosphatidylinositol glycan anchor biosynthesis class Y)
- pigz (phosphatidylinositol glycan anchor biosynthesis class Z)
- slc30a5 (solute carrier family 30 (zinc transporter), member 5)
